Factor: MITF (melanocyte inducing transcription factor) (part 1 of 8)
Species: Homo sapiens
Database: GTRD 20.06
Method: at least one ChIP-seq meta-cluster of the factor in the promoter, -1000 to +100 bp from the transcription start site

Bound genes (20975):
LAMP2, ENSG00000232259, DNM2, NOA1, ARF5, RRP1, THAP7-AS1, TENT5C-DT, STAG1-DT, TEX29, GPC4, ACSM3, MYO10, ZNF527, ENSG00000198211, SUN2, RELB, SNORA13, ENGASE, MIR4664, ENSG00000279179, ENSG00000186854, ENSG00000270344, MALSU1, GCSH,
ENSG00000227775, RAN, ATP6AP1, AC025539.1, SETD9, SAXO3, KIAA2013, LINC01969, METAP2, MTMR10, ENSG00000231441, SEH1L, RNF216P1, AC096921.2, LOC105371129, RBM12B, ENSG00000275785, TEX2, RIOK3, ENSG00000196205, PGK1, AXIN1, SYNE2, PPP1R12A, IZUMO2,
ZSCAN30, RPS8P5, PRC1, PKHD1L1, KIF18B, TEKT4, USP3-AS1, AGXT2, DCAF12, RNF214, RAB34, ENSG00000261574, ATP2A3, ENSG00000269680, TASP1, MIR759, GPR108, SYT9-AS1, PSENEN, LMBR1L, AC019209.3, AP3B2, HMGN2P26, ENSG00000283108, LINC00642,
DHX57, ENSG00000255471, SLC47A1, ENSG00000232599, RPP14, CDK18, ZNF816-ZNF321P, CROCCP2, ENSG00000280110, DORIP1, RGL1, TEX15, INTS3, SP2, ENSG00000277041, GLRX2, RPUSD4, ENSG00000225407, DENND2B, ABCB8, PYM1, EN2, AL023881.1, CNOT4, PTPMT1,
SLC39A8, AC091096.1, EMC7, ENSG00000232603, RPSAP57, FBXL19-AS1, MYPOP, MELK, DTNBP1, NLRP14, MAST1, ZNF426, UTP23, STRN, EOMES, AC117945.1, SPATA31F3, ENSG00000224014, HRAS, RNVU1-21, LOC105374971, ZKSCAN7, MOV10, DEPDC5, NABP1,
CSF1, AL133467.2, RPL13P5, ENSG00000259053, AL449423.1, ENSG00000266013, ENSG00000248796, ITFG2-AS1, PRELID3A, SNRPD3, QPCT, NACA, PRSS46P, MIR3136, SMYD5, RLIG1, TNIP1, EXOC3, ZNRF1, GRIA4, MYO18A, DBI, MTND5P31, SIK2, RN7SL598P,
ZNF425, TMEM33, ACP1, RNU6-90P, DUSP10, NOMO1, MICU2, IRX5, SFRP2, UTP20, UBE2E1, SHOC2, ATG14, AC112503.1, LINC00500, SERPING1, IGHD7-27, GHET1, HECW2-AS1, MGAT4A, KCNN3, ARMCX3, PARVA, AL627171.1, CCDC28B,
CCDC157, VIPR1, CDK5, SLC7A2, IL13RA1, AC104123.1, ITPR1-DT, TBC1D17, RORC, AC010335.1, ENSG00000228252, FGF12-AS2, CGGBP1, MRM1, ARLN, HEATR3, ENSG00000218749, KIFC2, SAMD12, ENSG00000249599, TBCC, BTD, SHLD2P1, ENSG00000254883, BAMBI,
RFPL2, NAV3, DRAM1-AS1, ENSG00000254816, ATG4C, AC105137.2, SBDSP1, AL035420.3, SPAG4, PDXDC2P-NPIPB14P, STX16, TM7SF2, CAMK1, CCT6B, RPL31P24, ENSG00000280186, ENSG00000225510, PPP2CB, KRT10, SCG5, H3C9P, AC136475.9, MIR3180-5, NT5C, OFD1,
PLOD2, DDX19A, AKR1D1, RPS4Y1, SUOX, LANCL1, RPL35A, RAMP2, MBLAC1, MAD2L1BP, SELENOOLP, FUT6, STARD7, RAB7A, ENSG00000272057, EIF3B, SND1, CHMP5, METTL25B, SLC25A28, SESN1, AL354861.3, MRGPRG-AS1, GAK, STXBP2,
ENSG00000229357, KLHDC4, ENSG00000243583, MMP20-AS1, RANBP9, PYY, ENSG00000258465, STUB1-DT, AL049775.3, KAT8, ENSG00000226986, SLC22A24, TIGD4, ENSG00000280247, ZMYM3, AC092807.3, ENSG00000225264, ENSG00000244255, AC104794.4, ADAD2, ENSG00000176700, DELEC1, IRF6, ENSG00000214999, AL445685.1,
AC026356.2, RNA5SP476, LOC101927413, EXOC6B, AL162311.3, PFKP, AC100791.1, SNORD42B, TCERG1, HSFY1P1, SHOC1, CSNK1G1, EFNA4, KRTAP13-3, LYPD4, CFAP96, SMC5, ZNF664, NUDCD2, ENSG00000226502, ATP11C, PSMB3, ENSG00000242675, OSTF1, ENSG00000274915,
NUP50-DT, PON3, RN7SKP130, ENSG00000255933, CD6, HLA-A, SNX17, UBE4B, ENSG00000278144, REEP5, FBXO7, MRPS17, SSUH2, LINC01164, WDR7, EXOC3L4, CALR3, PLOD1, KBTBD7, LINC01585, LOC101927468, ETFRF1, NDUFAF7, COPS9, IL12B,
DARS2, ZNF329, NMD3, MRPL38, AP001178.1, MTCL2, SRGAP2B, ADGRE3, NAA35, ZMPSTE24, LINC00574, AKAP6, KLHL18, NR3C2, DDHD2, PLPP7, TRAJ28, NKAPP1, RNU7-195P, KPNA6, SLC43A1, LOC105375168, ENSG00000257155, AL360182.2, ENSG00000243024,
AP003064.2, HAGHL, ACP5, TIPIN, DMPK, CNGB1, PARD3, MIR152, CD2BP2, ENSG00000267699, CABYR, ENSG00000229715, RPL27AP3, ENSG00000259641, MAGI2-AS3, RN7SL446P, ENSG00000267751, POLR2B, ENSG00000254829, SIGIRR, OR7A5, IFNA8, LOC124904880, AIFM1, PSMG4,
LINC00410, KCNE1, NEDD9, USP8, GGNBP2, MIR6757, ZNF169, GSTK1, DNLZ, RNF183, RNY4P36, INTS6L, ENSG00000280302, MANEA-DT, TFAP2E-AS1, RASAL1, ITCH, HOXB-AS1, AC073651.1, ENSG00000258086, HCG18, PPM1G, HOXC11, DNAJC10, SYN3,
ENSG00000257476, MIR190A, AC004147.5, PIF1, ENSG00000230104, ENSG00000244560, ATP11B, CNDP2, DNASE1L1, EED, AC097532.2, ANTXR2, ENSG00000214853, FZD8, TOMM6, TENM3, CCNE1, LRP1, ENSG00000255921, VSX1, CDC34, CRB2, TGM7, FASLG, EEF1A1P45,
RNY3P11, ATP5F1C, COMMD6P1, DDX23, LINGO1-AS2, LOC338694, SNORD37, LINC02018, MRPL20-AS1, PRPF39, AP005329.3, CEP63, ENSG00000232487, CKMT2, TMSB15B, STK4-DT, GNB4, AGTPBP1, FAM174C, ADAM11, ENSG00000280371, RNF181, AC104187.1, SPATA6, DCAF5,
RPL36, ITPKC, LINC02388, ENSG00000252139, MTA2, AL354977.2, CLDN16, PPP2R2D, ELANE, RTL8A, CDK5RAP2, ACTN1, AC118754.2, ZNF226, RIGI, CAMKV, APCDD1L-DT, ENSG00000177738, ST8SIA1, VEPH1, UBE2K, BAK1, IWS1, TMEM181, PAEP,
IL36R, AC239868.3, TRPC3, CDK5RAP1, ENSG00000245468, MAP9, HSPBP1, UBE2F-SCLY, LINC00486, GBP2, ENSG00000267742, ASPA, ENSG00000230866, SLC17A6, CORO6, CALN1, LINC00426, RC3H2, ANKRD50, PDZD8, DUSP3, PRPF3, UBE2L5, NTHL1, LRRC78P,
SLC6A13, ADAMTS10, AL121929.2, ENSG00000279069, LONRF3, SNRPA1-DT, STC2, RNU6-343P, PSMD12, SRSF8, SATB2-AS1, TPM4, AL359378.1, PRPH2, TRIM46, ENSG00000225969, F8, SLC25A22, LINC01359, CACNA2D3-AS1, PLD1, KREMEN2, AF111167.1, OTOA, FUT4,
CEP120, AC079209.2, SLC25A51, NUTM2A-AS1, HSPB6, KCNAB2, SPEG, RNU1-108P, PLD6, GAN, ENSG00000235663, JRKL, TMC7, ENSG00000237637, SNORD12C, ENSG00000273106, C1S, TRBV6-8, NDUFV2P1, STARD4, AC068418.1, TIAL1, FASTKD4, AL162713.1, ENSG00000228350,
PALM2AKAP2, RTP4, MACF1, GPR150, CA14, FAM193B, SNORD114-27, GMEB2, CNPY4, GABARAP, PCBP4, RBM24, RBM26, FPGT-TNNI3K, MAPT, TINF2, INCENP, BMS1P3, SHFL, HMGCL, ENSG00000227907, AC008440.3, SCAMP2, IGHVIII-82, TBCD,
TSKS, ARHGAP4, EEF2, FAM81A, DDX5, HSPA5-DT, CCDC169, ENSG00000231770, SNHG7, SURF1, RNU7-134P, ITGAD, TCF4, RGP1, PTPN14, NUDC, RNU5B-1, B3GNT4, SEC61A1, SNAPIN, PRDX3, CPSF4, ENSG00000259943, EMC10, DACT1,
ENSG00000267110, G6PC2, AL139035.1, MARK2, FIS1, LIMK2, CAPN15, ZNF267, AC138393.3, ENSG00000255207, ENSG00000230612, SIGLEC17P, NUP153, C11orf71, IFIT5, ENSG00000280240, STRIP2, ARL4A, PLEKHA6, MAP3K2-DT, MADD, ENSG00000259023, AC026471.4, KLKB1, SLAMF7,
PDRG1, DNAAF4-CCPG1, AC139100.1, ENSG00000254441, CRACDL, CDHR3, LINC00885, OGT, GNAL, PGCKA1, ENSG00000264575, CFAP69, ZNF84, TRAPPC6A, OSR2, RUSC2, MAGEL2, EIF3L, AL008723.1, GIT1, GMPS, TRPC4AP, SHLD2, SUZ12, RALYL,
RIMOC1, ENSG00000271680, DIPK2B, AC012531.1, ZSCAN31, ENSG00000238290, PSMA6, COG4, ADAMTSL2, ENSG00000249065, SERINC5, CRTC3, SNHG16, AL353597.1, KCNF1, PAX9, LOC105371046, AC092119.2, ENSG00000278020, VPS29, ENSG00000268266, RTN2, RELL1, EIF3D, AC005841.1,
TUFM, CTSL, SDHA, PVR, CREBBP, RPLP0P2, AC099786.3, MARVELD3, HTRA1, IGLV1-47, SOX5, ZUP1, RPS24, CDKL3, SCRIB, ENSG00000180610, LOC100652758, ENSG00000262879, TBC1D30, ELP1, EIF5AP2, RUBCNL, PFDN2, RN7SKP11, SDCBP2-AS1,
ENSG00000260729, ENSG00000270555, AC084082.1, IFT122, HEATR5A, RALA, GRK2, EHMT2, AC099524.1, CNP, AP001458.1, ACSS2, RASSF3, SLC35B1, GOLGA2, DPY19L4, OR1AB1P, SRSF1, LINC02279, LINC00261, OTUD6B, WNT10B, CREB3, USP33, IL9RP5,
SYNJ2BP-COX16, AC012306.2, ZNF580, DYNLT2, ACSM1, ZNF862, RBM27-POU4F3, ABHD2, RAP1B, CNOT11, NKIRAS1, ENSG00000227195, UGT2B7, VHL, ZDHHC13, ENSG00000282870, WASL, XKRX, ENSG00000230061, HSPD1, ENSG00000229759, DNAJC7, LINC02412, AC020922.3, RN7SL3,
ENSG00000225422, ANXA6, HMGB1P36, EPHA1, TEKT1, ESCO1, VAPB, AJUBA, LGR4-AS1, SLC66A3, PPP6R2, PDCD1LG2, FTL, RNF185, METTL5, ENSG00000228364, MSI1, IGF1, CR559946.2, AP003498.1, RINT1, SMG1, OARD1, ENSG00000151327, ZC3H10,
ENSG00000273433, ENSG00000279886, PRCC, TYW2, DDIAS, ENSG00000263368, WIF1, AOC1, ZNF781, DICER1, ENSG00000251322, ENSG00000236677, ENSG00000265614, ZNF865, PPP1R1C, MT-ND6, DTX3L, HMGN4, CTXN1, MORC2-AS1, FES, AC003687.1, ENSG00000267261, PITPNM2, INTS14,
ZNF74, ALX4, CRELD1, RLBP1, LIMS2, AC009097.4, BACE1, UBAC2-AS1, ETNK1, LYSMD1, NMI, KBTBD11, COG5, AC009097.3, AL929472.3, AL008721.2, ZFP37, RARS1, CDC6, FBXL17, WDR41, ENSG00000213711, CFAP184-OT1, CEMIP, ARHGEF12,
ANKRD55-AS1, LINC01623, EYA4, TRIDDENT, BLACAT1, MYH9-DT, AMD1, DEF6, TMEM11, PLEKHM1P1, ENSG00000280222, ATP5F1A, DGAT1, AL353803.2, COX5B, RN7SL477P, AL358472.4, VPS26C, BNIP3, AC009041.4, XPO4, RNU6-1300P, TAPBPL, SHISA4, SLC38A4,
KDM1B, LIN7A, ENY2, ENSG00000215838, PRSS37, PPIE, PABIR1, LOC107985433, COMMD2, AL080276.2, WAPL-DT, ENSG00000203441, DDX3Y, OR1N2, ENSG00000229204, USP22, APOE, TTC3, ENSG00000225746, SDC2, APC2, NLRP3, IGHJ1P, ZFAND1, ZCCHC4,
ANAPC1, ENSG00000259529, ENSG00000263798, VIPAS39, HS1BP3, CEP72, RUNDC3B, CCN5, ENSG00000280132, RNA5SP222, ABCA2, ANP32BP1, ECT2, RTP3, IGLV1-51, MTERF1, SNORD19C, NRSN2-AS1, PLXNB2, ITK, TIPARP, ENSG00000216523, E2F4, STBD1, IL6R-AS1,
SLC36A4, DFFA, MZB1, TEDC1, PELI3, TNS1, AL137027.1, SBNO1, ENSG00000246263, ZNF346, CTSS, RSPRY1, POLR3K, ENSG00000276958, AL357140.2, PLAG1, ETFRF1P1, LINC00239, TMEM168, MIR6790, ENSG00000224825, UBXN1, MGAT4B, LHFPL6, SLC6A16,
ENSG00000233235, SEC11C, TPP2, SNORA37, AC013480.1, RPS27L, KXD1, TFPT, DNASE2, CRYBB2P1, CFB, ENSG00000254314, S1PR1, CSTB, TP53BP1, PRSS33, AC106875.2, YBX3, ARHGAP31, ENSG00000260007, AKAP1-DT, CKAP2LP1, SGSM1, ENSG00000260519, FLRT2,
LSM3, ENSG00000280046, CCDC77, AC133552.5, HOGA1, HAUS3, FKBP14, ENSG00000283491, ENSG00000231550, RNU1-74P, ADGRE2, MN1, C1QL2, CABLES1, AKAP12, ENSG00000258971, CIDECP2, CNR1, ABHD14B, PROSER2-AS1, KIF26B-AS1, ATXN7L2, RN7SL213P, SMARCD2, FLJ38576,
SMOC2, JHY, CFL2, RPE, ENSG00000225979, ADGRF4, ENSG00000283430, RN7SL756P, ENSG00000244561, CSRP2, IDI1, TIMM23B, MFAP2, ENSG00000259425, ENSG00000232202, RPGRIP1L, NOL4L, AC016737.2, PSMD3, AL592114.3, OR9G1, SLC12A6, ENSG00000236936, IL18BP, LY86,
ENSG00000231294, ERBB4, CCDC82, ATP6V0E2, ENSG00000237478, ENSG00000279164, HSPBAP1, AC068533.3, ENSG00000253834, MIR153-1, RNASEH1, SSU72, PLEKHA8P1, MBD5, SLC25A26, ENSG00000250362, ZNF766, ZNF688, ARFGEF1, CIDECP1, ENSG00000224713, MMGT1, RAPGEF2, LINC00957, BORCS8,
PGAP3, MFF, SESN2, CERKL, LOC101927089, ZBTB5, KDM1A, AC079799.1, RBL1, DYRK1B, FBXL4, SLC35A5, PCDH9, ZNF8-DT, NXNL2, CTDSP2, ESF1, GCC2-AS1, SRSF7, ADGRL1, LIMK1, LINC02583, RNA5SP243, IGLC7, EML2,
RNF168, MTARC1, C11orf68, DXO, RNF113A, ENSG00000267416, HCFC1R1, CDK8, PLA2G12A, AC092675.2, MERTK, ENSG00000267530, VAV1, AL731563.2, OCA2, AC007405.3, ENSG00000259650, DHX9, TAS1R3, SYNE3-AS1, TEN1-CDK3, CFAP144, ACBD4, SUMO3, ENSG00000236514,
TEX22, RRM2B, ENSG00000258677, ACTG1P22, Vault-3, TRPM6, ENSG00000223635, CCNC, AKIRIN1, JPH4, MAP4K4, TRAF2, TRPV2, SMG6, CFAP97D1, SNORD1A, LRIG3, LTBP3, AMHR2, GTF3C6, TCAF1, ACACB, ENSG00000253266, ENSG00000204352, CCNYL1,
ENSG00000267624, MBP, CISH, DDX52, AC027307.1, ZBTB22, AP002770.1, AC023302.1, EBNA1BP2, ENSG00000273734, AP001094.2, B3GALT6, AC073263.2, Y_RNA, ENSG00000248996, ENSG00000249650, NPTN, TMED9, TBC1D23, DACH1, RRAGC-DT, SACK1D, TPSP2, FCF1, KDM2B,
WAC, STOML1, ZNF37A, SLC25A17, AL136360.2, RAB30-DT, MATR3, POLA1, WASHC4, ENSG00000274874, SUCNR1, LPCAT2, CATIP-AS1, DDX18, GRHL1, ENSG00000252868, MT-ND4L, PWWP2A, FAM151B-DT, MAP3K1, LRRC37A11P, MPP7, TRBV6-4, SGK2, ENSG00000264772,
PSMD14, IGHV3-52, ENSG00000120341, IL4I1, SNORA5A, CMTR2, ILF2, CCDC169-SOHLH2, GAB1, ABCA5, PRR23A, PRICKLE1, MGP, MT-TK, CHTOP, RNA5SP18, SFR1, ANKRD20A5P, ENSG00000273265, ENSG00000243993, NCAPH, C1QL1, HOXA6, BCDIN3D-AS1, RNU6-73P,
GID4, ENSG00000257878, AL450344.2, LYPLAL1-DT, ENSG00000280607, CEACAM1, TRDMT1, PCDH18, ZNF135, AL358781.1, PNMA8A, CAMK1D, MACROD2, LMO1, PGS1, DSE, KCNQ1, UBE2I-AS1, ADNP2, AC026336.3, SLK, CCDC28A, ENSG00000234016, RPTOR, FXYD2,
C11orf40, CSNK1G2, AC091965.4, P2RY6, RAI1, RNU6-2, NDUFV2-AS1, PITPNB, ADGRB2, HSPE1, TACR1, ENSG00000224110, PIK3R1, ENSG00000261072, LRRC20, ERAP1, FAM107B, ENTPD3-AS1, GART, TRGV9, PAK4, PELI1, ALDH1L1-AS2, ZNF195, ENSG00000220240,
TTI1, ZNF280A, DNAJC13, AL356017.1, AC004801.6, DDX10, KRTAP1-4, ZC3H18, ENSG00000237922, MIR4512, GTF3C4, REEP2, SULT2A1, APOD, SLCO1A2, INS-IGF2, LINC02870, NEDD4L, ENSG00000277072, NEUROD1, ENSG00000242686, SF3A1, EFCAB11, PHYKPL, ENSG00000257390,
GATAD2A, JAGN1, RPS20P25, AL136982.7, ENSG00000248235, ENSG00000243621, AC010654.1, GPR137C, PITRM1, CORO1C, C14orf93, LSM1, PHAX, DLG4, LOC105372430, GNAO1-DT, LINC01732, IK, AC091182.2, USP34-DT, MVP, TSC22D2, AL355490.2, DNAAF4, NUDT16L2P,
MAJIN, MYL5, AC087521.3, EIF4E2, MSC, ENSG00000254270, ITPK1, MIR1289-2, TATDN2, LOC124906892, PHTF1, FAN1, IGLV6-57, MIR208B, GATA3-AS1, MIR548AW, ENSG00000205794, LTC4S, LHFPL3-AS1, FAM174A-DT, LMF1, LENG9, ABHD13, SNX21, SEPTIN9,
ENSG00000267002, FOSL2, UFM1, ENSG00000255966, TAF5, LGALS8, CNOT2, MCHR1, KBTBD11-OT1, ENSG00000233639, ZNF143, MIR3065, SEPTIN7, MED13L, AP2B1, EIF3H, C1QTNF7-AS1, KMT2A, NOSTRIN, TMEM123-DT, LRP11-AS1, ZNF557, NUP155, ENSG00000269859, ENSG00000270775,
RUBCN, WBP11, BOLA3-DT, UHRF2, MIR661, RBAK, GPRIN3, MYOZ1, GGT1, KLK15, CLCN3, ZC3H13, LOC124903629, ZNF549, AC009365.4, CLDN4, ENSG00000217135, KBTBD3, ZNF644, ENSG00000274836, CSKMT, LIFR-AS1, PRPF8, AC022509.4, ENSG00000261553,
AZIN1, G3BP1P1, PTBP1, MIR4674, ENSG00000273049, AC093677.2, TOMM40, CREG1, SLC44A3, PTCD3, AC025857.2, METTL14-DT, FAAH, AC064836.3, COX6A2, ENSG00000267767, MRPL14, ENSG00000222439, FRMD5, ULK1, ENSG00000223791, ENSG00000267278, RPS18, ENSG00000267174, ENSG00000267129,
SDCBP, RAB5IF, ENSG00000213483, ZDHHC7, SEPTIN2, CSTF3, RPH3AL, WDFY4, LOC105372253, MED28-DT, SSH2, ZBTB44-DT, ARL3, ZEB2P1, NIT2, TEX30, ENSG00000258595, ZMAT3, ESR2, OAS3, RNFT1-DT, AC114956.3, TESMIN, ENSG00000265799, MIRLET7I,
AFG1L, SLC4A8-AS1, IDH3B, FUCA1, ENSG00000271849, PTPN23, MIR7976, SLTM, AC073508.3, HOXB13, ASPM, ARPP19, ENSG00000269014, IFT80, ENSG00000232480, DNAJB2, ZNF790, GGT7, SNORA31, CNTROB, ENSG00000238045, ANKRD36, FAM218A, CEP295, WSCD1,
AC093206.1, AGA, ASPDH, TMEM60, AC006058.3, SLX4, ALG13, AC108134.3, CACNA1B-AS2, GIT2, PCDHAC1, ENSG00000260188, TAGLN2, CHTF8, DHTKD1, SEMA7A, RCBTB2, YAE1-DT, H2AZ2, LINC03048, GDF1, AIG1, FGF12, LCK, EPS15L1,
MIR1255B1, ESYT2, AC010997.5, NBAS, ALDH3B1, CENPM, AC026202.2, C11orf98, STX1B, ENSG00000235829, ENSG00000228750, PHACTR3-AS1, ENSG00000258777, DHRS12, GPX7, NPPC, CYP2R1, OSER1-DT, MIIP, ENSG00000279921, DNAL1, ANKRD9, PEX11G, KLHL24, ENSG00000258658,
ENSG00000221891, TCF3, RN7SL369P, CDK14, ENSG00000233255, BZW2, LRRC43, ENSG00000276185, MAIP1, ENSG00000163602, ZNF205, KCNIP2-AS1, TACR2, NDUFV1, USP34, CKLF-CMTM1, JPH1, JAG1, MAGI3, ATXN7L3, MIR4453HG, AC093503.1, BCAP31, AC127496.6, AC067956.1,
DKC1, TRBV6-6, PRSS59P, SNRPG, RNU6-220P, BUD13, ENSG00000254884, PPAT, C9orf50, SIGLEC6, GNA12, PEAR1, AP000547.3, GREM1, LINC02391, TRD-AS1, SMARCA4, AL118558.3, ENSG00000204860, ENSG00000272888, JMJD1C, ENSG00000004866, ENSG00000278863, ZSCAN5A-AS1, ENSG00000277502,
GPR75-ASB3, TNFRSF12A, AC092944.1, GDPD1, CRMP1, PIK3CA, SYNJ2BP, AC008763.1, ENSG00000259826, TMEM54, HSPB8, SORD, GLUD1, LINC00240, CYB561, LIN28B-AS1, PRKCI, RNA5SP146, CBX3, ADAM17, PRAME, PLCH1-AS1, MIR5588, ENSG00000268997, ZER1,
ACTG1P25, ENSG00000233070, NECTIN3, RAF1, ENSG00000251325, AL358613.2, SMG5, TMX4, RCAN2, ENPP1, RBMS3, ST18, VPS41, ENSG00000278013, SEC23A, KCTD9, VIRMA, ENSG00000217825, NUMBL, RNA5SP80, ENSG00000219928, ENSG00000226864, CCDC162P, RNU6-1050P, KRTAP9-3,
PACSIN2, LBH, LINC01192, PCSK9, GAR1-DT, LYSET, SUCO, PLCB2, ZNF501, IER5, ENSG00000184414, ZNF573, MCTS1, ZZZ3, DOCK7, URM1, ECM1, HOXA-AS3, HEXIM1, ESYT3, ENSG00000231154, ADCY4, LINC01315, ENSG00000233236, LENG8,
UNC119B, AC005786.2, TAF7, LOC124900375, AC005632.3, AC044849.1, TCOF1, ELOVL4, ENSG00000224040, NTAN1, LEMD3, ADAMTS6, CFAP276, AC023509.3, RASSF8-AS1, LINC01563, BICRAL, PCDH10-DT, ABTB2, MT1X, VPS33B-DT, ENSG00000242162, ITIH4, RPS16P6, AL583810.1,
RNA5SP397, RNF145, ZC3H12A, AC106706.1, MFAP3, E2F8, ENSG00000164053, GRHPR, TTC12-DT, ENSG00000124224, ROBO1, HSP90B1, SECTM1, ENSG00000260488, ENSG00000259925, DUSP6, NDUFA9P1, MAT2A, ENSG00000280152, KITLG, ZFHX3, CDC42EP4, RNU6-63P, LINC02028, COL4A1,
THBS3-AS1, CACNA2D4, NLRP10, MIR4505, CUL3, NME9, ENSG00000279605, MYBL2, RIPK4, FMO4, ENSG00000263020, GRAMD1A, SRR, MIR3181, ZNF687, ARHGAP29-AS1, ASCL4, CXCL2, CFAP410, CLSPN, SAP30BP, ARHGEF10, AL139142.1, MSRB3, CDKN1A,
AC091544.4, MGAM2, ENSG00000254518, RPL31P50, ENSG00000260674, PYROXD1, BAZ2A, PIK3R4, GPR101, GABPA, TMCO1, AMZ2, ERH, ALG12, OR10AE3P, ARRDC2, TPRN, SRRT, PLXNA2, RN7SL187P, ENSG00000228242, ZNF174, KRT39, DVL2, CYP4F12,
ENSG00000196096, DUXAP1, ENSG00000245904, POPDC1-AS1, ENSG00000257920, RTL10, GORAB, MIR570, ENSG00000272645, SNAP23, THY1, AP000553.2, ENSG00000264187, ENSG00000253720, AC017116.1, CLN5, ELAC1, ENSG00000256028, BAG6, PDPR, LINC00112, DIS3L-AS1, SRM, NANOS1, SON,
PADI2, KCNB1, ENSG00000225880, LOC105369911, PPFIBP1, ENSG00000279716, AC021683.1, APOBEC3B-AS1, LINC02579, ZKSCAN8, UQCRFS1-DT, SNRPB2, AC011815.2, TP53BP2, IFT38, RN7SL258P, GPATCH2, RPS27P22, DUBR, LMLN, ENSG00000255469, RAB35-AS1, STMN3, ENSG00000234699, FCHSD2,
ERGIC3, PEX11A, TRIM24, ZNF138, C1QB, AC010894.3, CCDC120, DDHD1-DT, FAM27B, PHF21B, CHRM1-AS1, RAB12, ENSG00000253552, LOC100288416, AC021785.1, TBX5, SNHG26, CNTN2, DDX11, MIR4462, ENSG00000233246, ZNF185, AL133260.2, ENSG00000223825, RPL36A-HNRNPH2,
DZIP3, SLC7A6, SFXN4, ENSG00000251363, USE1, MIR4258, ZNF770, ANKRD54, ENSG00000261459, ENSG00000259595, ATP7A, SLCO1C1, OGDH, UBB, H2BC6, HYKK, TBC1D5, CCR12P, AC135178.4, ALG1L2, ARL6IP6, ENSG00000279925, PFKFB3, LOC105372988, AC013724.1,
DEFB116, PPP5D1P, USP4, AP001626.1, MCM3AP, KIF17, RO60, CAPS, VAMP8, LRRC8B, ITPR3, UBE2L6, CR1L, FBXL18, AC091271.1, THAP6, ZFYVE19, HIST2H2BB, TRABD2B, UGT8, ENSG00000237360, SATB1, EFHD2, ENSG00000268938, ZMYND19,
AC099398.1, SH3BP1, DUS3L, BTBD16, GSE1, SEPTIN7P9, TPP1, LINC00506, PRPSAP1, NEK5, PEX6, GIPR, CCDC83, ENSG00000225850, GADD45GIP1, IFI27, CPSF6, LOC124903098, ACP6, SLC52A3, TBXA2R, ZNF710, TACC2, RDXP1, KCNA4,
CPB1, GGN, TIAM1, LRRC17, AGAP4, PRKAR2A-AS1, NMRK2, PSME1, RNA5SP245, NFIA-AS2, GSDMA, MIR4798, HSPA9, ZBTB1, CENPS, ENSG00000280088, RIMS2, BCLAF1, MRPL3, MINDY1, UBTFL7, UBP1, TRAPPC12, ZNF582-DT, ENSG00000234233,
MIR340, CBL, ENSG00000235669, KHNYN, SYNE1, SMIM10, DPP9, VPS45, PRRC1, RNF34, NOTCH1, FABP7, AC245140.2, GMNC, TMEM107, ENSG00000178636, MORF4L2, PSEN2, PYCR2, PHF2, CD72, CPXM1, FOSL1, MIR657, ENSG00000261882,
KDM6B, OGFR, RRM1, NDST1, NPSR1-AS1, SNRPB, ABCA11P, FOXK2, ABLIM2, LYN, ENSG00000242911, MIR6507, HEXA, AL034428.1, ENSG00000273571, TRIM11-AS1, CA12, TC2N, MAP1B, ENSG00000253691, NFE2L2, PCED1A, ZNF571-AS1, ENSG00000280530, CCT5,
DEFB1, VMAC, ENSG00000279711, YWHAH, ZBTB33, CASP4, HEBP2, FGF16, SLC4A7, TOP2A, CHTF18, GTF2H1, CUL7, TOR4A, BHLHE22-AS1, FHAD1, PCIF1, MRPS18B, PHF11, LOC105373888, PARD6B, ENSG00000250645, MCCC1, PPM1L, SLC39A4,
PRRT2, DLX2, SSPOP, DPY19L1, PSMD9, BATF2, GGACT, ERVV-2, DTNA, TNFAIP6, CARMIL1, LINC02704, KRCC1, JADE2, AL096814.1, ZNF391, DRGX, EN1, AC021242.3, MTPAP, GOLGB1, FYCO1, PRR14L, SH3BP5L, SLC27A3,
PCGF1, ENSG00000267144, LOC105376944, FAM78B, CDHR1, RPS15AP29, ENSG00000265316, ENSG00000235944, CD44, COX15, AL136376.1, XPR1, LINC02552, ENSG00000213073, ACTL6A, RAB39B, ENSG00000272931, AC005225.2, PDHA1P1, RNVU1-3, TCF7L2, ZNF574, AC015802.5, TMEM91, OTUD6B-AS1,
LINC00690, LOC124903667, KIF5C, PHC2, BCAS2, NT5DC2, HSPB2-C11orf52, AP003064.1, C9orf78, HRH1, TNKS2, PIH1D1, AL158835.2, ENSG00000215878, ENSG00000262304, DOHH, TMEM126A, VPS37A, TMED10, VAX2, TVP23CP1, IRGQ, ZFP36L2, ZBTB34, SMBD1P,
UBA3, STIL, GRIK3, CTNNA1-AS1, ENSG00000250129, EOLA2, BLOC1S2, MYBPC2, AL162426.1, TRBV7-6, PAPLN, FLAD1, ENSG00000223908, RNF212B, ZNF699, AC008406.3, AC005832.1, MIR629, MVD, ACSL3, FAM161B, COL3A1, DPH5-DT, Metazoa_SRP, NUP210P1,
RPS20, ENSG00000236255, LOC100420066, ENSG00000203706, ALYREF, SMARCAD1, SQLE-DT, TOGARAM1, ENSG00000278106, AC078842.1, GALNT1, CCDC59, ANKRD17, ASS1, STARD13, DNAAF8, AC019254.1, SERTAD3-AS1, ADAM15, PPA2, SLC11A2, YTHDF2, TSPAN31, ZBED5-AS1, LOC105374655,
PIK3R3, ENSG00000251569, OR2T6, GPM6B, DCT, DMXL2, HYAL2, NAGLU, SURF2, TROAP, HNRNPDL, ENSG00000262099, LINC01159, RBM10, NAA40, ENSG00000249735, CCDC183-AS1, OLAH, ENSG00000231840, DGUOK-AS1, ZDHHC2, MIR219B, ENSG00000265179, DGKB, SYMPK,
ENSG00000280537, PXDC1, ENSG00000213352, ENSG00000230385, AL031432.1, LLGL1, AL731533.1, ENSG00000267642, MCM2, DMTF1, MT-RNR1, SNED1, TRMT1, CLIP3, ENSG00000283265, PDS5B, DOP1A, ENSG00000235072, SDCCAG8, DDIT3, TRPM1, RPS21-DT, PODXL2, CCDC32, ARRB2,
SS18, CYLD, ZNF600, ENSG00000279334, ENO4, RCOR3, ENSG00000262583, ENSG00000267303, GOLM2, LINC01498, RNU6-944P, ENSG00000234476, PNPLA3, LUZP2, DESI1, SHISA5, IRX1, PMF1, ZNF225, ALDH1B1, ENSG00000257800, ZBED6, ENSG00000229970, ENSG00000283422, PYCARD,
MSI2-AS1, RAC2, LINC02181, SRGAP1, LMCD1, LINC01399, MICALL1, HSPB1, ENSG00000274605, BLCAP, HSPA13, ENSG00000259433, DDX56, SFXN5, CMTM4, AC018653.1, DDOST, TRIM62, HNRNPF, IRF2, ABR, ZNF709, EP300-AS1, AL137220.1, TMEM182,
AC092468.1, COX18, HIP1, RNA5SP463, AC104564.5, MEIOB, MIR762HG, SNORD46, ENSG00000266202, FHL2, MIR3186, PARAIL, UACA, ENSG00000272081, TM9SF4, IKZF5, COL5A3, AC116337.3, SLIRP, SUCLA2, SGPP1, C2CD3, TTC14, AC239799.1, ENSG00000279048,
LRRC8C, ENSG00000206549, DDB1, MIR548H4, LOC112268176, AC134682.1, TOR1A, SGO1P1, RDH16, DPP8, CIAPIN1, HCFC1, RND3, LBR, GSEC, MAP3K20, VASH2, NOP53, G3BP1, MOB3A, ENSG00000280211, DSCAML1, XPO1, TEX46, MTCO1P17,
ENSG00000227063, TMEM201, LOC105372441, ENSG00000258982, SIX3-AS1, ENSG00000249345, SQSTM1, MYORG, AL359643.2, SEC61G-DT, GYPA, NLRP4, TRIM33, UBE2V1P4, HPS6, LOC124900212, SNORA11B, ENSG00000224616, NR1H4, UBE2Q2P13, TEX54, AL139424.1, CRKL, ENSG00000181222, TRIM67-AS1,
CALM3, RIC8B, LINC00896, ENSG00000231668, NR2F2-AS1, PTAR1, AL133551.1, ENSG00000280155, PGPEP1, ZBED5, TRIM47, ETV5, SNORA71A, NRG4, RPL15, SLC16A9, AC104823.1, KCTD2, MRPL2, ARPC5L, S100A3, ENSG00000230482, POLD4, CARD19, GM2A,
WFIKKN1, ARG2, MAP2K6, DKK3, ENSG00000244193, BRD8, AL358933.1, GK5, MIR6069, GDAP1L1, MUC12, OSBPL10, SNORD16, IL20RB, RNY1P7, GSK3A, ENSG00000205361, TRERF1, NSFL1C, CHRNA1, DYNC2I1, ABHD12, HTATIP2, TPTEP1, PGGHG,
ZFP69, PGM5P2, SLC26A11, ENSG00000229083, SGTA, LINC01011, LINC02209, PPP1R2, FAM199X, IFT81, ZNF703, FAAP100, CYP2T1P, LOC101929269, ENSG00000258038, HLX-AS1, ENSG00000223460, FUOM, MARCHF9, LOC105373352, RASL11B, ZNF239, NALCN, CYP19A1, AKT1,
ETV1, AMOTL1, PIERCE1, LINC01516, ALAD, LL22NC01-81G9.3, ENSG00000228953, ENSG00000278050, KIF23-AS1, LBX2, ENSG00000248491, SLC22A5, GALP, MIR329-1, UBAP2, MAPK15, MIR449C, UFD1-AS1, SSTR3, AL355310.3, RAB37, RSRC2, AC064801.1, SVOP, HENMT1,
MFN1, NFE2L3, DHFR2, ENSG00000224760, AC012676.3, ZNF668, ZNF589, RIMS3, ST7-AS2, HID1, LOC124902847, FIMP1, USHBP1, PXK, IL15RA, DGKK, AP1M2, LRRK2, LCA5L, PRPF39-DT, ENSG00000280381, CATSPERT, ALS2CL, LRATD1, ENSG00000267432,
HSPA14, ENSG00000231086, ENSG00000255144, ENSG00000241946, LINC03052, IMMT, CYTIP, ZNF503-AS2, ENSG00000273340, ADARB2-AS1, OTUD5, DECR2, ITLN2, PRKCG, AP001496.2, ENSG00000230084, ENSG00000270761, L3MBTL1, AGPAT2, NDUFS1, CBFB, NKX3-1, MYH10, AL031665.2, SHMT2,
TXNRD3, FRAT1, MLN, AGAP3, AC004771.4, CCNJ, ZNF367, TLL2, FAM76A, SAT1, CUTC, ENSG00000223538, NPAS4, COG8, AC090607.5, DHFR, ZNF268, LOC101928254, SHANK2, SORL1, PKP3, RPIA, RN7SL1, GDF15, LRIG1,
A2M-AS1, ENSG00000271002, SLC25A42, GGA2, RUSC1, CUL5, ENSG00000224535, IGFBP6, TMC6, ENSG00000255139, RAPGEF3, NECTIN1, PMEPA1, MAT1A, UTP3, ANKRD13B, ENSG00000280063, PAWR, NTPCR, ENSG00000272086, AC011933.4, SP140, RPL18A, PHF8, KF459542.1,
MBTD1, ENSG00000231467, CARS1-AS1, DIDO1, LINC01511, HEG1, LARS1, LXN, PLXNB1, ENSG00000214772, SNCA, PRRT3-AS1, ENSG00000229365, ENSG00000265818, LOC124900399, ENSG00000260571, NETO1, RN7SL653P, ENSG00000133808, ZNF235, POGLUT3, ENSG00000237530, MIR23A, ZNF57, CRYZL1,
SPPL3, AL133346.1, SOCS7, ENSG00000237947, NKX6-2, WDR12, ITGB6, NR4A3, SELENOF, GPR137B, TRIM4, COX7C, PLEKHO1, MYADML, MAZ, LOC107984399, LRRC14B, DGKE, TRMT61B, RAD9A, FEZF1-AS1, FXYD5, RAD23A, ENSG00000234614, NDUFS3,
BCL7C, EPHB3, ENSG00000279244, ANOS1, TSPAN9, BMS1P4-AGAP5, HSD3B2, CCT8P1, CFDP1, MYO19, DUSP23, RNF227, ZCCHC10, CNTD1, MIR8059, GSTA4, AC100861.2, HMGN2, ERI1, ATOSB, OAZ1, ARHGEF6, DPEP1, SOCS2, SFT2D1,
MCOLN2, ITGA7, HSD11B1-AS1, ENSG00000278979, DGKH, ENSG00000224647, SPECC1L-ADORA2A, AZGP1, ARHGEF2-AS1, LINC00839, RC3H1-DT, ENSG00000272734, PRKCH, PDCL3, RNF220, NMUR1, ENSG00000218018, SNORA64, XPNPEP1, CUEDC2, ENSG00000220378, EZH2, CRADD-AS1, AFG2A, LINC02731,
SEC24B, MEAF6, LOC105374989, AL135960.1, PSME4, RESF1, HOXA9, AC013726.1, ENSG00000271443, SPOP, GCAWKR, NUDT2, OOEP, CLEC16A, DLGAP2, ENSG00000279584, ADAMTSL5, ENSG00000273472, LINC02572, COL25A1, ZNF214, RAB28, ARB2A, BICD1, ENSG00000279660,
THSD1, ZNF23, IDH1-AS1, SRPK1, CCDC90B, GCK, AFAP1L1, RDX, RFC3, IFFO1, LINC02487, ENSG00000267153, METTL16, ENSG00000278999, LARP1, AC009133.3, ATP8B5P, CPLANE2, TIMM50, KLC1, ADGRF5P1, ZNF75A, ZNF253, DNAJB1, LOC100421775
